# Ncoa2 (nuclear receptor coactivator 2)

Organism: Mus musculus
Source: TransmiR v3, ChIP-seq

Level 1: binding at a predicted promoter (4):
mmu-mir-6236, mmu-mir-12180, mmu-mir-592, mmu-mir-7054

Level 2: binding at a promoter supported by high-throughput data (15):
mmu-mir-6987 mmu-mir-7026 mmu-mir-339 mmu-mir-3084-1 mmu-mir-5619 mmu-mir-6898 mmu-mir-30c-2 mmu-mir-8098 mmu-mir-7060 mmu-mir-6905 mmu-mir-6979 mmu-mir-30a mmu-mir-6967-2 mmu-mir-6541 mmu-mir-7065
